Organism: Schizosaccharomyces pombe
Source: PomBase single-locus phenotype annotations

Genes whose perturbation gives this phenotype (2):
- grx4 (CIA machinery monothiol glutaredoxin Grx4): grx4delta (deletion, transcript expression level) PMID:25806539; grx4-C172S (amino_acid_mutation, Not assayed or wild type, transcript expression level) PMID:25806539
- fra2 (iron-sensor Fra2): fra2delta (deletion, transcript expression level) PMID:25806539

Phenotype: decreased level of iron assimilation gene mRNA during vegetative growth
A cell phenotype observed in the vegetative growth phase of the life cycle in which the amount of one or more iron assimilation RNAs measured in a cell is lower than normal (i.e. lower than observed in wild-type cells). Iron assimilation RNAs are transcribed from genes whose products are involved in any process in which iron is solubilized and transported into a cell.
Identifier: FYPO:0005654
Synonyms: decreased level of iron assimilation gene RNA during vegetative growth; decreased level of iron assimilation gene transcripts during vegetative growth; reduced level of iron assimilation gene mRNA during vegetative growth
Parent terms: is a decreased RNA level during vegetative growth
